Antley-Bixler syndrome without disordered steroidogenesis
Xenopus tropicalis, Alliance of Genome Resources disease annotations

An Antley-Bixler syndrome that has material basis in heterozygous mutation in a fibroblast growth factor receptor gene, FGFR2, on chromosome 10q26 and is an exclusively skeletal form of Antley-Bixler syndrome.

Identifier: DOID:0081290
Synonyms: ABS2; Antley-Bixler syndrome without genital anomalies or disordered steroidogenesis
Parent terms: is a autosomal dominant disease; is a Antley-Bixler syndrome
Evidence codes: IEA electronic annotation

Associated genes (1):
- fgfr2 (fibroblast growth factor receptor 2): implicated via orthology, IEA based on FGFR2 (Hsa)
